Organism: Homo sapiens
Source: Harmonizome dataset HMDB Metabolites of Enzymes
Set type: metabolite
Association: protein-metabolite associations by manual literature curation
Measurement: association by literature curation

Genes (120):
DGKE, MYO9A, TRPC6, PRKD3, UNC13B, ARAF, PITPNM1, LIPC, PLCE1, PLCB3, PLCH2, PLEKHM3, CHN1, SGMS1, PNLIPRP3, PNLIP, DGKI, RAPGEF2, LIPE, DEF8, CDIPT, PRKCQ, PLCD1, CIT, TRPC3,
TRPC7, DGKA, DGKD, PLCG1, CDC42BPB, PLCZ1, MOGAT2, ARHGEF2, DGKB, LIPF, DGKG, PLCB1, PRKCD, PGS1, DGKZ, DGKH, MOGAT3, VAV3, PRKCG, PLCB4, PLCD4, PLPP2, PRKCZ, CDC42BPA, PRKCE,
RASGRP3, RASSF1, LPL, PLCG2, DAGLB, PNPLA3, MYO9B, VAV1, PLEKHM1, DGAT2L6, RACGAP1, PLCB2, STAC3, PRKCI, SNTG1, PNPLA2, UNC13C, GMIP, ARHGAP29, UNC13A, MOGAT1, CEL, PNPLA4, PNLIPRP1, PRKCH,
ROCK1, KSR2, RASSF5, RAF1, SGMS2, PRKCA, GAL3ST1, PLCD3, CDS1, AWAT1, AKAP13, DAGLA, LIPG, ARHGAP45, RASGRP2, DGKQ, PRKCB, CDC42BPG, CHPT1, TNS2, CHN2, PCYT1A, STAC, AGK, VAV2,
PNLIPRP2, ARHGEF28, DGKK, PRKD1, AWAT2, KSR1, PDZD8, CDS2, PLPP1, ROCK2, RASGRP4, STAC2, DGAT1, PLCH1, RASGRP1, BRAF, PLPP3, DGAT2, PLEKHM1P1, PRKD2

Gene list: DG(22:5(4Z,7Z,10Z,13Z,16Z)/22:5(7Z,10Z,13Z,16Z,19Z)/0:0)
Link: http://www.hmdb.ca/metabolites/HMDB07729
